Organism: Xenopus laevis
Source: Gene Ontology annotations
Aspect: cellular component
Evidence codes: IEA electronic annotation

Genes annotated directly: part of, IEA (7):
srp14.L, srp14.S, srp54.L, srp54.S, srp68.L, srp68.S, srp72.S

GO term: signal recognition particle, endoplasmic reticulum targeting
A ribonucleoprotein particle of 325 kDa composed of a 7S (300 nucleotide) RNA molecule and a complex of six different polypeptides. This binds both to the N-terminal signal peptide for proteins destined for the endoplasmic reticulum as they emerge from the large ribosomal subunit and also to the ribosome. This binding arrests further translation thereby preventing the proteins from being released into the cytosol. The SRP-ribosome complex then diffuses to the endoplasmic reticulum where it is bound to the signal recognition particle receptor, which allows resumption of protein synthesis and facilitates the passage of the growing polypeptide chain through the translocon. Through a process involving GTP hydrolysis, the SRP-SRP receptor complex dissociates and SRP returns to the cytosol. Of the six polypeptides of SRP the 54 kDa subunit (SRP54) is the central player. It contains an N-terminal GTPase domain and a C-terminal domain that binds directly to the signal peptide and the SRP RNA. Examples of this component are found in Mus musculus, Saccharomyces cerevisiae and Arabidopsis thaliana.
Identifier: GO:0005786
Synonyms: signal sequence receptor complex; SRP
Parent terms: is a signal recognition particle
